Organism: Homo sapiens
Source: CellMarker 2.0
Tissue: Fetal brain
Condition: normal

Marker genes (1):
- calbindin: experiment (PMID 34161264)

Cell type: Purkinje cell, Fetal brain
Cell Ontology: CL:0000121
Papers: Early role for a Na +,K +-ATPase ( ATP1A3) in brain development. Proceedings of the National Academy of Sciences of the United States of America 2021 (PMID 34161264)
